# child obesity

Organism: Homo sapiens
Source: Enrichr library Enrichr Users Contributed Lists 2020
Set type: gene lists contributed by users
Resource: https://maayanlab.cloud/Enrichr

Genes (16):
- LMX1B (LIM homeobox transcription factor 1 beta)
- PCSK1 (proprotein convertase subtilisin/kexin type 1)
- TNNI3K (TNNI3 interacting kinase)
- FTO (FTO alpha-ketoglutarate dependent dioxygenase)
- TFAP2B (transcription factor AP-2 beta)
- ELP3 (elongator acetyltransferase complex subunit 3)
- RAB27B (RAB27B, member RAS oncogene family)
- OLFM4 (olfactomedin 4)
- SEC16B (SEC16 homolog B, endoplasmic reticulum export factor)
- GPR61 (G protein-coupled receptor 61)
- FAIM2 (Fas apoptotic inhibitory molecule 2)
- MC4R (melanocortin 4 receptor)
- ADAM23 (ADAM metallopeptidase domain 23)
- GNPDA2 (glucosamine-6-phosphate deaminase 2)
- HOXB5 (homeobox B5)
- FPGT-TNNI3K (FPGT-TNNI3K readthrough)
